Organism: Homo sapiens
Source: Harmonizome dataset Rummagene Transcription Factor Associations 2026
Set type: transcription factor
Association: gene-transcription factor associations from automated text-mining of biomedical literature
Measurement: association by text-mining

Genes (40):
- ALDOB (aldolase, fructose-bisphosphate B)
- AMBP (alpha-1-microglobulin/bikunin precursor)
- BAIAP3 (BAI1 associated protein 3)
- BMP1 (bone morphogenetic protein 1)
- C16orf95 (chromosome 16 open reading frame 95)
- CACNG2 (calcium voltage-gated channel auxiliary subunit gamma 2)
- CASD1 (CAS1 domain sialic acid O acetyltransferase 1)
- CAV2 (caveolin 2)
- CD74 (CD74 molecule)
- CHERP (calcium homeostasis endoplasmic reticulum protein)
- COL1A1 (collagen type I alpha 1 chain)
- CPE (carboxypeptidase E)
- DEFA4 (defensin alpha 4)
- EBF2 (EBF transcription factor 2)
- EID1 (EP300 interacting inhibitor of differentiation 1)
- ELP1 (elongator acetyltransferase complex subunit 1)
- GAPVD1 (GTPase activating protein and VPS9 domains 1)
- GMCL1 (germ cell-less 1, spermatogenesis associated)
- GOLGA3 (golgin A3)
- HIGD1A (HIG1 hypoxia inducible domain family member 1A)
- HMGB1 (high mobility group box 1)
- HPF1 (histone PARylation factor 1)
- IFI35 (interferon induced protein 35)
- KPNA2 (karyopherin subunit alpha 2)
- LAMP2 (lysosome associated membrane protein 2)
- LDHA (lactate dehydrogenase A)
- MEPCE (methylphosphate capping enzyme)
- PAK2 (p21 (RAC1) activated kinase 2)
- RANGAP1 (Ran GTPase activating protein 1)
- RIN3 (Ras and Rab interactor 3)
- RSL1D1 (ribosomal L1 domain containing 1)
- SENP3 (SUMO specific peptidase 3)
- SIDT2 (SID1 transmembrane family member 2)
- SIX2 (SIX homeobox 2)
- SPACA1 (sperm acrosome associated 1)
- SPIDR (scaffold protein involved in DNA repair)
- TOX3 (TOX high mobility group box family member 3)
- TRIM14 (tripartite motif containing 14)
- TRMT2B (tRNA methyltransferase 2B)
- TUBB2A (tubulin beta 2A class IIa)

Gene set: PMC11732233-mmc1.pdf-336-TCF3_TCF3
Study: PMC11732233
